Organism: Mus musculus
Source: CellMarker 2.0
Tissue: Brain
Condition: normal

Marker genes (2):
- Fabp7 (fatty acid binding protein 7, brain): experiment (PMID 33432730)
- S100b (S100 protein, beta polypeptide, neural): experiment (PMID 33432730)

Cell type: Satellite glial cell, Brain
Papers: Single-cell transcriptomic profiling of satellite glial cells in stellate ganglia reveals developmental and functional axial dynamics. Glia 2021 (PMID 33432730)
